Gene set: late endosome
Species: Homo sapiens
Database: Harmonizome dataset LOCATE Curated Protein Localization Annotations
Description: A prelysosomal endocytic organelle differentiated from early endosomes by lower lumenal pH and different protein composition. Late endosomes are more spherical than early endosomes and are mostly juxtanuclear, being concentrated near the microtubule organizing center. (Gene Ontology, GO_0005770)
Link: http://locate.imb.uq.edu.au/searchpages/HumanGO:0005770.shtml
Set type: cellular component
Association: protein-cellular component associations from low-throughput or high-throughput protein localization assays
Measurement: association by data aggregation

Genes (29):
- ABCA5 (ATP binding cassette subfamily A member 5)
- CD151 (CD151 molecule (Raph blood group))
- CLCN3 (Cl-/H+ antiporter 3)
- CLCN7 (Cl-/H+ antiporter 7)
- DIABLO (diablo IAP-binding mitochondrial protein)
- LAMTOR2 (late endosomal/lysosomal adaptor, MAPK and MTOR activator 2)
- LAMTOR3 (late endosomal/lysosomal adaptor, MAPK and MTOR activator 3)
- LAPTM4A (lysosomal protein transmembrane 4 alpha)
- MMD (monocyte to macrophage differentiation associated)
- NEK5 (NIMA related kinase 5)
- NPC1 (NPC intracellular cholesterol transporter 1)
- PRKCZ (protein kinase C zeta)
- RAB24 (RAB24, member RAS oncogene family)
- RAB29 (RAB29, member RAS oncogene family)
- RAB9A (RAB9A, member RAS oncogene family)
- RAP1A (RAP1A, member of RAS oncogene family)
- RNF128 (ring finger protein 128)
- SLC31A2 (solute carrier family 31 member 2)
- SNAP23 (synaptosome associated protein 23)
- SNX16 (sorting nexin 16)
- SPPL2B (signal peptide peptidase like 2B)
- STARD3 (StAR related lipid transfer domain containing 3)
- STARD3NL (STARD3 N-terminal like)
- STX7 (syntaxin 7)
- VPS11 (VPS11 core subunit of CORVET and HOPS complexes)
- VPS16 (VPS16 core subunit of CORVET and HOPS complexes)
- VPS18 (VPS18 core subunit of CORVET and HOPS complexes)
- VPS33A (VPS33A core subunit of CORVET and HOPS complexes)
- VPS39 (VPS39 subunit of HOPS complex)
